Gene set: Sarcomatoid Carcinoma Of The Lung
Species: Homo sapiens
Database: Harmonizome dataset DisGeNET Gene-Disease Associations
Link: https://www.disgenet.org/browser/0/1/0/C1708781
Set type: disease
Association: gene-disease associations curated from genetic association studies
Measurement: genetic association by data aggregation from genome-wide association and other genetic association studies

Genes (11):
- EGFR (epidermal growth factor receptor)
- KDM6B (lysine demethylase 6B)
- JAK2 (Janus kinase 2)
- CLDN4 (claudin 4)
- RRM2B (ribonucleotide reductase regulatory TP53 inducible subunit M2B)
- EML4 (EMAP like 4)
- ALK (ALK receptor tyrosine kinase)
- MUC4 (mucin 4, cell surface associated)
- CALB2 (calbindin 2)
- MET (MET proto-oncogene, receptor tyrosine kinase)
- GATA3 (GATA binding protein 3)
